Disease: thyrotoxicosis
Species: Rattus norvegicus
Database: Rat Genome Database disease ontology annotations
Description: A thyroid gland disease that is characterized by excess thyroid hormone.
Identifier: DOID:7997
Synonyms: thyrotoxicoses
Parent terms: is a hyperthyroidism
Child terms with annotated genes: Thyrotoxic Periodic Paralysis (2)
Evidence codes: IEP expression pattern; ISO sequence orthology

Genes annotated directly (4):
- Il10 (interleukin 10): IEP PMID:19343192
- mt-Cytb (cytochrome b, mitochondrial): IEP PMID:6215275
- Mthfr (methylenetetrahydrofolate reductase): ISO from CTD PMID:18941937
- Tshr (thyroid stimulating hormone receptor): ISO from CTD PMID:9062474

Further genes annotated to more specific terms (2):
Cacna1s RT1-CE13
